Atherosclerosis
Homo sapiens, Harmonizome dataset DisGeNET Gene-Phenotype Associations

A thickening and loss of elasticity of the walls of ARTERIES that occurs with formation of ATHEROSCLEROTIC PLAQUES within the ARTERIAL INTIMA. (Experimental Factor Ontology, EFO_0003914)

Link: https://www.disgenet.org/browser/0/1/0/C0543822
Set type: phenotype
Association: gene-phenotype associations curated from genetic association studies
Measurement: genetic association by data aggregation from genome-wide association and other genetic association studies

Genes (35):
PTPN22 CCL2 CETP CAPN1 AGT NFE2L2 VLDLR ABCG5 SORT1 CAD MYD88 LIPG PTGS2 HMOX1 ANGPTL4 PON1 USF1 LPL APOE ABCG8 APOB TLR4 CHGA LDLR CREG1
GCG CYBB ABCA1 PREP PAEP MSRA LCAT APOA5 CRP ACE
